Organism: Homo sapiens
Source: Enrichr library Rare Diseases GeneRIF Gene Lists
Set type: genes associated with a disease
Resource: https://www.ncbi.nlm.nih.gov/gene/about-generif

Genes (78):
ABCE1, AKT1, APOE, ASF1A, ASF1B, ATM, BAG3, BCL2L11, CCL2, CCR5, CD274, CREB1, CREBBP, CSNK2B, CXCL10, DEFA1, DEFA3, GAL, GSK3A, GSK3B, H2AX, HCFC1, HCP5, HDAC1, HDAC2,
HLA-A, HLA-B, HLA-DQB1, HLA-DRB1, IDE, IFNA1, IFNG, IL10, IL1B, IL6, IRF1, IRF3, ITCH, ITGA6, ITGAV, KLRK1, KMT2A, M6PR, MAPK1, MAPK3, MAPK8, MICA, MSN, NFKB1, NGF,
NXF1, PDCD1, PIK3CA, PML, POLR3A, POLR3C, PRKCG, RAG1, RAG2, RNASEL, SETD1A, SLFN14, SOCS3, STAT1, STAT3, STING1, SYK, TERT, TLR2, TLR3, TLR9, TNF, TNFRSF25, TRPV1, ULBP2,
ULBP3, YY1, ZAP70

Set: Congenital varicella syndrome
